Organism: Mus musculus
Source: MSigDB 2026.2.Mm, GO biological process

Members (32):
- App (amyloid beta precursor protein)
- Bmp4 (bone morphogenetic protein 4)
- Ep300 (E1A binding protein p300)
- Esr1 (estrogen receptor 1 (alpha))
- Gata6 (GATA binding protein 6)
- Hdac2 (histone deacetylase 2)
- Hdac4 (histone deacetylase 4)
- Hif1a (hypoxia inducible factor 1, alpha subunit)
- Ncor1 (nuclear receptor co-repressor 1)
- Ncor2 (nuclear receptor co-repressor 2)
- Nfatc3 (nuclear factor of activated T cells, cytoplasmic, calcineurin dependent 3)
- Nfatc4 (nuclear factor of activated T cells, cytoplasmic, calcineurin dependent 4)
- Nfib (nuclear factor I/B)
- Olr1 (oxidized low density lipoprotein (lectin-like) receptor 1)
- Pdgfb (platelet derived growth factor subunit B)
- Pou2f1 (POU domain, class 2, transcription factor 1)
- Ppara (peroxisome proliferator activated receptor alpha)
- Ppard (peroxisome proliferator activator receptor delta)
- Pparg (peroxisome proliferator activated receptor gamma)
- Qki (quaking, KH domain containing RNA binding)
- Rara (retinoic acid receptor, alpha)
- Rela (Rela proto-oncogene, NFKB subunit)
- Rest (RE1-silencing transcription factor)
- Smad3 (SMAD family member 3)
- Sox9 (SRY (sex determining region Y)-box 9)
- Srf (serum response factor)
- Tent2 (terminal nucleotidyltransferase 2)
- Tgfb1 (transforming growth factor, beta 1)
- Tgfbr1 (transforming growth factor, beta receptor I)
- Twist1 (twist basic helix-loop-helix transcription factor 1)
- Yy1 (YY1 transcription factor)
- Zfp512b (zinc finger protein 512B)

Gene list: GOBP_NEGATIVE_REGULATION_OF_MIRNA_METABOLIC_PROCESS
negative regulation of miRNA metabolic process
Exact source: GO:2000629
